Organism: Homo sapiens
Source: DGIdb

Targets (26):
- APC (APC regulator of Wnt signaling pathway): JAX-CKB
- BAX (BCL2 associated X, apoptosis regulator): NCI
- BRCA1 (BRCA1 DNA repair associated): NCI
- CSF2 (colony stimulating factor 2): NCI
- MTHFR (methylenetetrahydrofolate reductase): PharmGKB
- RRM1 (ribonucleotide reductase catalytic subunit M1): CIViC
- SMARCA4 (SWI/SNF related BAF chromatin remodeling complex subunit ATPase 4): CIViC
- STMN1 (stathmin 1): PharmGKB
- TUB (TUB bipartite transcription factor): TTD
- TUBA1A (tubulin alpha 1a): DTC
- TUBA1B (tubulin alpha 1b): DTC
- TUBA1C (tubulin alpha 1c): DTC
- TUBA3C (tubulin alpha 3c): DTC
- TUBA3D (tubulin alpha 3d): DTC
- TUBA3E (tubulin alpha 3e): DTC
- TUBA4A (tubulin alpha 4a): DTC
- TUBB (tubulin beta class I): DTC, TEND, TdgClinicalTrial
- TUBB1 (tubulin beta 1 class VI): DTC
- TUBB2A (tubulin beta 2A class IIa): DTC
- TUBB2B (tubulin beta 2B class IIb): DTC
- TUBB3 (tubulin beta 3 class III): DTC
- TUBB4A (tubulin beta 4A class IVa): DTC
- TUBB4B (tubulin beta 4B class IVb): DTC
- TUBB6 (tubulin beta 6 class V): DTC
- TUBB8 (tubulin beta 8 class VIII): DTC
- XRCC1 (X-ray repair cross complementing 1): CIViC

Compound: VINORELBINE
